Organism: Homo sapiens
Source: miEAA, miRPathDB GO Molecular function mature

microRNAs (2):
hsa-miR-146a-5p hsa-miR-223-3p

microRNA set: chemokine receptor binding
